BAW2881
Homo sapiens, Probes & Drugs

Targets (6):
- FLT1 (fms related receptor tyrosine kinase 1): biochemical pActivity 6.09
- FLT4 (fms related receptor tyrosine kinase 4): biochemical pActivity 6.38
- KDR (kinase insert domain receptor): biochemical pActivity 8.05; cellular pActivity 8.54
- KIT (KIT proto-oncogene, receptor tyrosine kinase): cellular pActivity 7.52
- PDGFRB (platelet derived growth factor receptor beta): cellular pActivity 7.52
- RET (ret proto-oncogene): cellular pActivity 7.52
